Gene list: negative regulation of smooth muscle cell proliferation
Species: Homo sapiens
Database: Harmonizome dataset GO Biological Process Annotations
Description: Any process that stops, prevents or reduces the rate or extent of smooth muscle cell proliferation. (Gene Ontology, GO_0048662)
Link: http://amigo.geneontology.org/amigo/term/GO:0048662
Set type: biological process
Association: gene-biological process associations from curated gene annotations
Measurement: association by literature curation

Genes (29):
ADIPOQ, AIF1, ANG, APOD, COMT, CTNNBIP1, HMOX1, IFNG, IGFBP3, IGFBP5, IL12A, IL12B, IL15, ILK, KLF4, MFN2, NDRG2, NDRG4, NPR1, NPR3, OGN, PPARD, PPARG, PTGIR, SF1,
TNFAIP3, TRIB1, VIP, VIPR2
